Organism: Mus musculus
Source: miEAA, GO Annotations indirect mature

microRNAs (7):
mmu-miR-146a-5p, mmu-miR-21a-5p, mmu-miR-3108-5p, mmu-miR-471-3p, mmu-miR-488-3p, mmu-miR-743a-3p, mmu-miR-743b-3p

microRNA set: negative regulation of T-helper cell differentiation (GO:0045623)
